GO term: peptide hormone secretion
Species: Gallus gallus
Database: Gene Ontology annotations
Description: The regulated release of a peptide hormone from a cell.
Identifier: GO:0030072
Parent terms: is a peptide secretion; is a hormone secretion; is a nitrogen compound transport
Child terms with annotated genes: insulin secretion (17); growth hormone secretion (1); ghrelin secretion (1); prolactin secretion (1)
Aspect: biological process
Evidence codes: IEA electronic annotation

Genes annotated directly (2):
- EDN3 (endothelin 3): involved in, IEA
- EXOC3L1 (exocyst complex component 3 like 1): involved in, IEA

Further genes annotated to more specific terms (20):
RAB3A NR3C1 PARK7 CPLX3 SELENOT HNF1A CPLX1 SNX19 ADCYAP1 PTPRN SLC30A8 FSHB MAFA FAM3B FSHR FFAR4 STX1A RAB11FIP2 HNF1B VIP
